Phenotype: muscle twitch
Species: Rattus norvegicus
Database: Rat Genome Database, Mammalian Phenotype annotations
Description: minor, sometimes imperceptible, local muscle contractions or uncontrollable movement of a single muscle group served by a single motor nerve fiber or filament sometime, but not always, indicating a neurological disorder
Identifier: MP:0009046
Synonyms: muscle twitches
Parent terms: is a abnormal muscle physiology
Child terms with annotated genes: muscle spasm (1)

Genes whose perturbation gives this phenotype (1):
- Oprl1 (opioid related nociceptin receptor 1): PMID:21184763

Further genes annotated to more specific terms (1):
Myo5a
